ZNF134 (zinc finger protein 134)
Homo sapiens, ChIP-Atlas target genes

Method: ChIP-seq peaks within 1 kb of the transcription start site, averaged over public experiments; at most 1,000 genes are listed

Genes ranked by mean peak score (315):
PFDN1, ZNF668, ZNF646, TICRR, LOC112694756, DAB2, RUFY1, SLC30A10, CSNK1A1, STAT2, THAP5, DNAJB9, MARCHF6, OAS2, EEIG2, ACIN1, POLA2, OPLAH, RNF115, POLR3C, ASB6, MAML1, GYPE, ZNF385A, CARD9,
GYPA, SEC61G, TDRD7, UTP6, CPNE7, PAN2, NDUFAB1, DROSHA, C5orf22, ERCC3, AP5B1, UVRAG, SACS, PMF1-BGLAP, PMF1, CPEB4, NR1H3, B4GALT3, CREB3L2, NBEAL2, CAPS2, NR4A1, TSC22D4, TOMM20, HINT2,
TSSC4, CDC14A, PRKCG, GMEB1, EVI5, PHLPP2, MRPL53, TREX1, NICN1, DHDDS, LSP1, CHMP6, ZNF672, RHBDF1, PAGR1, UBE3C, ENAM, CIBAR1, HTR5A, CLPX, FOXN1, LZTR1, SEC24C, AGBL3, UFD1,
NPAS4, CDC45, POLB, ASCC1, ANAPC16, FEM1A, WDR74, KCNT1, ZNF460, PRR29, ATP5F1E, GTF2H4, CCDC167, F12, DNAJB4, CCDC124, IRGM, NABP1, DGCR6L, SEC14L5, IFRD2, MCTS1, CENPE, STAT6, DOHH,
RUBCN, FYTTD1, CHMP4B, JUP, ZSCAN31, IQSEC3, OXSR1, ERAP1, TTC7A, MCFD2, TYW2, AP2S1, TBCA, LEMD2, TSLIG1, RBBP4, UCKL1, MAST4, PTPDC1, OGT, SIRT4, ACTN4, DDX23, ZNF528, SNRPA,
PYGM, MYORG, ACTMAP, MT1X, ACP6, PANK4, GYPB, NAGLU, MTRNR2L2, IMPACT, ARFGEF3, ADPRHL1, NUP214, FBXO32, GFOD1, P2RX6, FBXL19, DSN1, DISP3, DYNLT4, BTBD19, COQ9, CIAPIN1, TADA1, SLC35B4,
TMEM120A, STRIP1, HERC1, ZNF561, SMC1A, RIBC1, RRP1B, HSF2BP, SREBF1, PPIL2, VARS1, TARBP2, OR52A1, LARS1, FGD4, WDR55, CTNNA2, CXXC1, MTMR4, RPS6, GPSM2, DYNC2I2, PUS1, KHK, TTC13,
MED15, UBR2, DGCR8, BOD1, AGPAT4, NSUN6, ARL5B, SEC62, GAGE2C, GAGE2B, GAGE2A, C1orf174, TFPT, PRPF31, TCFL5, SLC46A3, H4C5, CDK5RAP2, TAMALIN, MFAP3L, NFE2, C1orf159, TCERG1, RALGDS, TBX6,
HACD2, TCEA2, KCNIP4, UNK, ARIH1, ZCCHC7, HIGD1A, ST3GAL2, ATP8B2, HSPA8, P4HB, ECI2, ZNF484, AHCYL2, STK40, WSB1, ZNF512B, TSNARE1, OSR2, BCAR3, DPP8, CYB5R4, ANKRD13C, TM9SF4, EEF2K,
BICD2, NEK2, CCDC88A, RIN3, GCLM, USP31, PPP1R12B, BANP, TSNAXIP1, TMEM170A, RANBP10, RNF103, CALCOCO1, TBL3, NSMAF, MRPS21, ZNF444, PAFAH2, CNOT1, MARCHF2, IVNS1ABP, HLCS, DDAH2, SCYL3, ZPBP,
POLR2L, NUDT18, SCGN, SUMO2, MMACHC, H4C15, H4C14, CCDC163, CCNG1, ACP2, THAP7, RNF130, MOB1B, GFER, RRS1, SUMO3, VDAC2, MRPL40, HIRA, CCDC174, TOR1A, PRAME, PI16, ACBD3, RCN1,
CT55, SCRIB, HIGD2B, BBS4, TRMT2A, RANBP1, OSBPL8, ZFHX2, DOLPP1, NIBAN3, THRAP3, POM121, KMT2B, HIC2, ZNF280A, RIMBP3C, RIMBP3B, PROSER3, MAPK1, TOP3B, MRPS15, ZNF74, UQCC1, TRUB2, HM13,
COQ4, ZBTB35, ZSCAN22, GSTA4, SLX9, AKR1A1, ZNF425, ZNF398, MICOS13, HSD11B1L, SSBP1, ZNF473, VRK3, G0S2, SDF2L1
